DrugBank Drug Targets
Organism: Homo sapiens
Source: Harmonizome
Sets of proteins targeted by drugs by manual literature curation

N-[(Furan-2-Yl)Carbonyl]-(S)-Leucyl-(R)-[1-Amino-2(1h-Indol-3-Yl)Ethyl]-Phosphonic Acid: ADAM28
  A L-leucine derivative that has formula C21H26N3O6P. (Chemical Entities of Biological Interest Ontology, CHEBI_42450)
4-(quinolin-3-ylmethyl)piperidine-1-carboxylic acid: FAAH
1-Deoxy-1-Acetylamino-Beta-D-Gluco-2-Heptulopyranosonamide: PYGM
4-(6-{[(4-METHYLCYCLOHEXYL)AMINO]METHYL}-1,4-DIHYDROINDENO[1,2-C]PYRAZOL-3-YL)BENZOIC ACID: CHEK1
(3-{3-[[2-Chloro-3-(Trifluoromethyl)Benzyl](2,2-Diphenylethyl)Amino]Propoxy}Phenyl)Acetic Acid: NR1H2
{4-[3-(4-acetyl-3-hydroxy-2-propylphenoxy)propoxy]phenoxy}acetic acid: PPARD
N-(Allyloxycarbonyl)-4-[N-(Carboxy-Formyl)-2-(Benzoic Acid)-Amino]-L-Phenylalaninyl-Amino-Butyloxy-(6-Hydroxy-Benzoic Acid Methyl Ester): PTPN1
[(4-{4-[4-(Difluoro-Phosphono-Methyl)-Phenyl]-Butyl}-Phenyl)-Difluoro-Methyl]-Phosphonic Acid: PTPN1
N-(2-chloro-6-methylphenyl)-8-[(3S)-3-methylpiperazin-1-yl]imidazo[1,5-a]quinoxalin-4-amine: LCK
5-Chloro-thiophene-2-carboxylic acid ((3S,4S)-1-{[2-fluoro-4-(2-oxo-2H-pyridin-1-yl)-phenylcarbamoyl]-methyl}-4-hydroxy-pyrrolidin-3-yl)-amide: F10
Morpholine-4-Carboxylic Acid [1s-(2-Benzyloxy-1r-Cyano-Ethylcarbamoyl)-3-Methyl-Butyl]Amide: CTSS
  A morpholine that has formula C21H30N4O4. (Chemical Entities of Biological Interest Ontology, CHEBI_41203)
3-{5-[AMINO(IMINIO)METHYL]-1H-INDOL-2-YL}-5-METHOXY-1,1'-BIPHENYL-2-OLATE: PRSS1
1-Deaza-Adenosine: ADA
Ethyl Dihydrogen Phosphate: BCHE
  A monoalkyl phosphate epitope having ethyl as the alkyl group. (Chemical Entities of Biological Interest Ontology, CHEBI_42383)
4-Benzoylamino-4-{1-{1-Carbamoyl-2-[4-(Difluoro-Phosphono-Methyl)-Phenyl]-Ethylcarbamoyl}-2-[4-(Difluoro-Phosphono-Methyl)-Phenyl]-Ethylcarbamoyl}-Butyric Acid: PTPN1
N-(TERT-BUTYL)-3,5-DIMETHYL-N'-[(5-METHYL-2,3-DIHYDRO-1,4-BENZODIOXIN-6-YL)CARBONYL]BENZOHYDRAZIDE: NR1H3, RXRB
4-O-(4,6-Dideoxy-4-{[4,5,6-Trihydroxy-3-(Hydroxymethyl)Cyclohex-2-En-1-Yl]Amino}-Beta-D-Lyxo-Hexopyranosyl)-Alpha-D-Erythro-Hexopyranose: AMY2A
1-ACETYL-2-CARBOXYPIPERIDINE: ATP5F1A, ATP5F1B, ATP5F1C
N-((1R,2S)-2-(5-CHLORO-1H-INDOLE-2-CARBOXAMIDO)CYCLOHEXYL)-5-METHYL-4,5,6,7-TETRAHYDROTHIAZOLO[5,4-C]PYRIDINE-2-CARBOXAMIDE: F10
(2S)-2-(4-{[3-CHLORO-5-(TRIFLUOROMETHYL)PYRIDIN-2-YL]OXY}PHENOXY)PROPANOIC ACID: ACACB
N-[2-(6-AMINO-4-METHYLPYRIDIN-2-YL)ETHYL]-4-CYANOBENZAMIDE: NOS2
N-{2-[6-(2,4-DIAMINO-6-ETHYLPYRIMIDIN-5-YL)-2,2-DIMETHYL-3-OXO-2,3-DIHYDRO-4H-1,4-BENZOTHIAZIN-4-YL]ETHYL}ACETAMIDE: REN
  A benzothiazine that has formula C20H26N6O2S. (Chemical Entities of Biological Interest Ontology, CHEBI_39665)
Inhibitor Idd 384: AKR1B1
methyl (1R,2S)-2-(hydroxycarbamoyl)-1-{4-[(2-methylquinolin-4-yl)methoxy]benzyl}cyclopropanecarboxylate: ADAM17
9-Butyl-8-(2,5-Dimethoxy-Benzyl)-2-Fluoro-9h-Purin-6-Ylamine: HSP90AA1
1-[3-({[(4-AMINO-5-FLUORO-2-METHYLQUINOLIN-3-YL)METHYL]THIO}METHYL)PHENYL]-2,2,2-TRIFLUOROETHANE-1,1-DIOL: ACHE
N-HYDROXY-2-[4-(4-PHENOXY-BENZENESULFONYL)-TETRAHYDRO-PYRAN-4-YL]-ACETAMIDE: MMP1
corticotropin-releasing factor: DBH
L-N(Omega)-Nitroarginine-(4r)-Amino-L-Proline Amide: NOS1, NOS3
Purine Riboside-5'-Monophosphate: RNASE1
